Pathway: altered clathrin-dependent synaptic vesicle endocytosis
Species: Homo sapiens
Database: Rat Genome Database Pathway Ontology annotations
Description: Alterations in any of the mechanisms underlying the clathrin-dependent endocytosis of synaptic vesicles.
Identifier: PW:0002433
Parent terms: is a altered synaptic vesicle endocytosis pathway; is a clathrin-dependent synaptic vesicle endocytosis
Evidence codes: TAS traceable author statement

Genes annotated directly (2):
- DNAJC6 (DnaJ heat shock protein family (Hsp40) member C6): TAS PMID:25302295
- SYNJ1 (synaptojanin 1): TAS PMID:25302295
